Organism: Mus musculus (genes given as human orthologs)
Source: Harmonizome dataset MPO Gene-Phenotype Associations
Set type: phenotype
Association: gene-phenotype associations from phenotyping studies of knockout mice
Measurement: association by various assays depending on phenotype

Genes (59):
- ACD (ACD shelterin complex subunit and telomerase recruitment factor)
- ANP32B (acidic nuclear phosphoprotein 32 family member B)
- APC (APC regulator of Wnt signaling pathway)
- ATAD5 (ATPase family AAA domain containing 5)
- AURKA (aurora kinase A)
- AURKB (aurora kinase B)
- BRCA1 (BRCA1 DNA repair associated)
- BTRC (beta-transducin repeat containing E3 ubiquitin protein ligase)
- BUB1 (BUB1 mitotic checkpoint serine/threonine kinase)
- BUB1B (BUB1 mitotic checkpoint serine/threonine kinase B)
- BUB3 (BUB3 mitotic checkpoint protein)
- CDC20 (cell division cycle 20)
- CDC25A (cell division cycle 25A)
- CDKN1A (cyclin dependent kinase inhibitor 1A)
- CENPA (centromere protein A)
- CHEK2 (checkpoint kinase 2)
- DDX11 (DEAD/H-box helicase 11)
- DIDO1 (death inducer-obliterator 1)
- DNA2 (DNA replication helicase/nuclease 2)
- DOT1L (DOT1 like histone lysine methyltransferase)
- ERCC1 (ERCC excision repair 1, endonuclease non-catalytic subunit)
- FUS (FUS DNA/RNA binding protein)
- GADD45A (growth arrest and DNA damage inducible alpha)
- GATA1 (GATA binding protein 1)
- H3-3A (H3.3 histone A)
- HELLS (helicase, lymphoid specific)
- HORMAD1 (HORMA domain containing 1)
- LATS2 (large tumor suppressor kinase 2)
- LMNA (lamin A/C)
- MAD1L1 (mitotic arrest deficient 1 like 1)
- MAD2L1 (mitotic arrest deficient 2 like 1)
- MBD1 (methyl-CpG binding domain protein 1)
- MCM8 (minichromosome maintenance 8 homologous recombination repair factor)
- MCM9 (minichromosome maintenance 9 homologous recombination repair factor)
- NEK7 (NIMA related kinase 7)
- PDS5B (PDS5 cohesin associated factor B)
- PELO (pelota mRNA surveillance and ribosome rescue factor)
- PLK1 (polo like kinase 1)
- PLK3 (polo like kinase 3)
- PTPN11 (protein tyrosine phosphatase non-receptor type 11)
- RAE1 (ribonucleic acid export 1)
- RB1 (RB transcriptional corepressor 1)
- RECQL (RecQ like helicase)
- RGPD1 (RANBP2 like and GRIP domain containing 1)
- SGO1 (shugoshin 1)
- SIRT1 (sirtuin 1)
- SIRT2 (sirtuin 2)
- SPI1 (Spi-1 proto-oncogene)
- STAG1 (STAG1 cohesin complex component)
- SUDS3 (SIN3A corepressor complex component SDS3)
- TERT (telomerase reverse transcriptase)
- TOP3B (DNA topoisomerase III beta)
- TP53 (tumor protein p53)
- TP53BP1 (tumor protein p53 binding protein 1)
- TP63 (tumor protein p63)
- TP73 (tumor protein p73)
- TPX2 (TPX2 microtubule nucleation factor)
- TRIM24 (tripartite motif containing 24)
- USP44 (ubiquitin specific peptidase 44)

Gene list: abnormal chromosome number
chromosome count is other than the expected diploid chromosome number (Mammalian Phenotype Ontology, MP_0004023)
Link: http://www.informatics.jax.org/searches/Phat.cgi?id=MP:0004023
